Organism: Homo sapiens
Source: DisGeNET, all sources
Class: Laboratory or Test Result

Score 0.1 to 0.3 (15):
FAS, FASLG, C1QA, C1R, CASP10, ELANE, GFI1, IRAK1, PRKCD, SPP1, SRP54, STAT4, RASGRP1, TCIRG1, ITCH

Disease: Antineutrophil antibody positivity
UMLS: C1858981
